18006812-TableS2
Homo sapiens, Harmonizome dataset GeneSigDB Published Gene Signatures

Study: PMID:18006812
Link: http://genesigdb.org/genesigdb/signaturedetail.jsp?signatureId=18006812-TableS2
Set type: PubMedID
Association: gene-PubMedID associations by PubMedID of publication reporting gene signature
Measurement: association by data aggregation

Genes (135):
CBX4, C6orf62, PCIF1, SARAF, EIF5, ZFP36, PPP4R3B, PELI1, PDE4D, TOB1, TUBB2A, ZBTB10, SLC2A3, THAP2, MYNN, KDM6B, IDS, RGS1, RNF139, NR4A2, CHD1, PHF1, TNFAIP3, H2AC19, PTP4A1,
PRNP, DUSP10, TSPYL2, EPC1, CD69, BABAM2, COG3, HAUS3, CSRNP1, PPP1R15B, KDM3A, BTG1, OPA1, ZBTB24, TSC22D2, RSRC2, NAMPTP1, SETD2, CNOT6L, DUSP2, DDX3X, PTGER4, MYLIP, IRF2BP2, RAPGEF6,
RNF11, B3GNT2, TSC22D3, TP53INP2, PTP4A2, IFRD1, JMJD1C, ING3, NDUFA10, FOXP1, GADD45A, PIGA, CSGALNACT2, CCDC59, PMAIP1, EIF1, RGS2, CNST, DNAJB6, GATA3, LY9, ZFAND5, CHD2, MPZL3, JUND,
ZFAND2A, SLC30A1, PPP1R15A, GADD45B, HECA, FBXO33, RGCC, KLF10, JUN, MCL1, SUCO, PER1, MGAT4A, EIF4G3, IKZF5, CREM, WIPF1, MOAP1, TIPARP, PNPLA8, BCL10, JMY, ZNF331, CLK1, TRA2B,
KLF6, STK17B, IRS2, ID2, DUSP4, YPEL5, SIK1, HIPK1, MAP3K8, AREG, ZFC3H1, ETNK1, CCNL1, SRSF5, SMURF2, SIK3, G3BP2, FOSB, SNORD22, AMD1, REL, TTC7A, H3-3B, NR4A3, MXD1,
SBDS, CD6, IER5, GABARAPL3, SON, RNF103, TMX4, KLF4, SNORD3C, FOSL2
